GO term: RNA polymerase II C-terminal domain binding
Species: Candida dubliniensis CD36
Database: Gene Ontology annotations
Description: Binding to the C-terminal domain (CTD) of the largest subunit of RNA polymerase II. The CTD is comprised of repeats of a heptapeptide with the consensus sequence YSPTSPS. The number of repeats varies with the species and a minimum number of repeats is required for RNAP II function.
Identifier: GO:0099122
Synonyms: RNAP II C-terminal binding
Parent terms: is a RNA polymerase II complex binding
Aspect: molecular function
Evidence codes: IEA electronic annotation

Genes annotated directly (3):
- CD36_35520 (uncharacterized protein): enables, IEA
- CGT1 (mRNA guanylyltransferase): enables, IEA
- CD36_51490 (Nrd1 complex RNA-binding subunit): enables, IEA
